Structure: adult ventral nerve cord
Species: Drosophila melanogaster
Database: Alliance of Genome Resources curated wild-type expression
Description: The region of the adult central nervous system posterior to the brain, containing all of the thoracic and abdominal neuromeres (Court et al., 2020). It exists as a single consolidated ganglion located in the ventral part of the thorax (Court et al., 2020). It is connected to the brain by descending and ascending neurons that pass through the neck connective (Court et al., 2020).
Identifier: FBbt:00004052
Synonyms: adult ThGng; adult ventral nervous system; adult VNC; adult VNS; TAC; TAG
Parent terms: is a ventral nerve cord; is a ganglion; is a ventral ectoderm derivative; part of adult central nervous system
Child terms with annotated genes: adult abdominal ventral anterior lateral (female) dsx/Mip neuron (1); adult VNC perineurial glial cell (1); adult abdominal neuromere (13); adult thoracic neuromere (4); adult ventral nerve cord cell body rind (1)

Genes expressed here (123):
- 14-3-3zeta (14-3-3zeta): (adult stage, RNA in situ) PMID:8938125; (adult stage, immunohistochemistry) PMID:8938125
- 5-HT7 (5-hydroxytryptamine (serotonin) receptor 7): (adult stage, in situ reporter) PMID:21674056
- Adf1 (Adh transcription factor 1): (adult stage, in situ reporter) PMID:23864680
- Ae2 (Anion exchanger 2): (adult stage, in situ reporter) PMID:24991960
- Appl (beta amyloid protein precursor-like): (adult stage, immunohistochemistry) PMID:8764652
- AstA (Allatostatin A): (adult stage, in situ reporter) PMID:22345563
- Atpalpha (Na pump alpha subunit): (adult stage, immunohistochemistry) PMID:2540956
- bai (baiser): (adult stage, immunohistochemistry) PMID:22554671
- ben (bendless): (adult stage, RNA in situ) PMID:8394720; (pupal stage, RNA in situ) PMID:8394720
- BHD (Birt-Hogg-Dube): (adult stage, northern) PMID:12390512
- bond (james bond): (adult stage, in situ reporter) PMID:26369287
- Burs (Bursicon): (adult stage, immunohistochemistry) PMID:23784845; (adult stage, in situ reporter) PMID:23784845
- Cbp53E (Calbindin 53E): (adult stage, immunohistochemistry) PMID:8478695; (adult stage, RNA in situ) PMID:8478695
- CCAP (Crustacean cardioactive peptide): (adult stage, immunohistochemistry) PMID:11880355; (adult stage, in situ reporter) PMID:23784845
- CG9308 (uncharacterized protein): (adult stage, immunohistochemistry) PMID:22554671
- ChAT (Choline acetyltransferase): (adult stage, in situ reporter) PMID:20832315; (adult stage, in situ reporter) PMID:8586966
- CNMa (CNMamide): (adult stage, immunohistochemistry) PMID:24796791
- CtsL1 (Cathepsin L1): (adult stage, in situ reporter) PMID:20832315
- D (Dichaete): (adult stage, immunohistochemistry) PMID:22648855
- Ddc (Dopa decarboxylase): (adult stage, in situ reporter) PMID:20107057; (adult stage, immunohistochemistry) PMID:3297852
- Dh44 (Diuretic hormone 44): (adult stage, RNA in situ) PMID:25702579; (adult stage, in situ reporter) PMID:25702579; 1 more
- Dh44-R1 (Diuretic hormone 44 receptor 1): (adult stage, RNA in situ) PMID:25702579; (adult stage, in situ reporter) PMID:26074004; 1 more
- Dll (Distal-less): (larval stage, immunohistochemistry) PMID:26472170
- Dop1R1 (Dopamine 1-like receptor 1): (adult stage, immunohistochemistry) PMID:26749475
- Dop2R (Dopamine 2-like receptor): (adult stage, immunohistochemistry) PMID:17443795
- DopEcR (Dopamine/Ecdysteroid receptor): (adult stage, in situ reporter) PMID:24130506
- dsf (dissatisfaction): (pupal stage, in situ reporter) PMID:11977984
- dsx (doublesex): (adult stage, in situ reporter) PMID:22645338; (pharate adult stage P8, in situ reporter) PMID:20305646; 5 more
- e (ebony): (adult stage, northern) PMID:9852943; (adult stage, in situ reporter) PMID:9852943
- eca (eclair): (adult stage, immunohistochemistry) PMID:22554671
- Egfr (Epidermal growth factor receptor): (adult stage, RNA in situ) PMID:3093080
- egh (egghead): (adult stage, in situ reporter) PMID:16979554
- elav (embryonic lethal abnormal vision): (pharate adult stage P9, immunohistochemistry) PMID:1716300; (pharate adult stage P15, RNA in situ) PMID:3127258; 1 more
- FMRFa (FMRFamide): (adult stage, in situ reporter) PMID:8439413
- fru (fruitless): (adult stage, in situ reporter) PMID:20832315; (pupal stage P6, in situ reporter) PMID:15959468; 11 more
- Gbeta13F (G protein beta subunit 13F): (adult stage, immunohistochemistry) PMID:1910788; (pupal stage, RNA in situ) PMID:1910788; 1 more
- Gli (Gliotactin): (larval stage, immunohistochemistry) PMID:7539719
- Gp150 (Gp150): (adult stage, in situ reporter) PMID:12324943
- Gr5a (Gustatory receptor 5a): (adult stage, in situ reporter) PMID:27478019; (adult stage, in situ reporter) PMID:15210117
- Gycalpha99B (Guanylyl cyclase alpha-subunit at 99B): (adult stage, western) PMID:7759483; (adult stage, northern) PMID:7759483
- Hdc (Histidine decarboxylase): (adult stage, RNA in situ) PMID:8096176
- HisCl1 (Histamine-gated chloride channel subunit 1): (adult stage, immunohistochemistry) PMID:16822982; (adult stage, northern) PMID:12390512
- hts (hu li tai shao): (adult stage, in situ reporter) PMID:19249272
- iav (inactive): (adult stage, in situ reporter) PMID:26919434; (adult stage, in situ reporter) PMID:19666538
- Ilp7 (Insulin-like peptide 7): (adult stage, immunohistochemistry) PMID:21195352; (adult stage, in situ reporter) PMID:18356529; 1 more
- Ir76b (Ionotropic receptor 76b): (adult stage, in situ reporter)
- jus (julius seizure): (adult stage, in situ reporter) PMID:28082408
- Lcch3 (Ligand-gated chloride channel homolog 3): (adult stage, northern) PMID:12390512
- Lgr3 (Leucine-rich repeat-containing G protein-coupled receptor 3): (adult stage, in situ reporter) PMID:26884206; (adult stage, RT-PCR) PMID:25064813
- Lgr4 (Leucine-rich repeat-containing G protein-coupled receptor 4): (adult stage, RT-PCR) PMID:25064813
- List (Lithium-inducible SLC6 transporter): (adult stage, in situ reporter) PMID:19619614
- Lk (Leucokinin): (adult stage, immunohistochemistry) PMID:19941006; (adult stage, in situ reporter) PMID:19941006
- lncRNA:roX1 (long non-coding RNA on the X 1): (adult stage, RNA in situ) PMID:9038336; (adult stage, RNA in situ) PMID:9038337
- lncRNA:roX2 (long non-coding RNA on the X 2): (adult stage, RNA in situ) PMID:9038337
- loj (logjam): (adult stage, immunohistochemistry) PMID:22554671; (adult stage, immunohistochemistry) PMID:17131401
- mim (missing-in-metastasis): (adult stage, in situ reporter) PMID:36067766
- Myb (Myb oncogene-like): (adult stage, RNA in situ) PMID:8943042
- NaCP60E (Na channel protein 60E): (adult stage, immunohistochemistry) PMID:12488978
- natalisin (natalisin): (adult stage, in situ reporter) PMID:23980168; (adult stage, immunohistochemistry) PMID:23980168
- nonA (no on or off transient A): (adult stage, immunohistochemistry) PMID:1740687
- norpA (no receptor potential A): (adult stage, northern) PMID:2457447; (adult stage, western) PMID:8340420
- nrv1 (nervana 1): (adult stage, in situ reporter) PMID:10452950
- nrv2 (nervana 2): (adult stage, in situ reporter) PMID:10452950; (adult stage, protein expression) PMID:9648860
- nSyb (neuronal Synaptobrevin): (adult stage, RNA in situ) PMID:8229205
- Octbeta2R (Octopamine beta2 receptor): (adult stage, in situ reporter) PMID:25743690
- Octbeta3R (Octopamine beta3 receptor): (adult stage, in situ reporter) PMID:25743690
- orb2 (orb2): (adult stage, RNA in situ) PMID:17965711; (adult stage, in situ reporter) PMID:23083740
- ort (ora transientless): (adult stage, RNA in situ) PMID:16822982; (adult stage, immunohistochemistry) PMID:16822982; 2 more
- p24-1 (p24-related-1): (adult stage, immunohistochemistry) PMID:22554671
- p24-2 (p24-related-2): (adult stage, immunohistochemistry) PMID:22554671
- pain (painless): (adult stage, in situ reporter) PMID:17081265
- para (paralytic): (adult stage, transcript expression) PMID:8387373
- Pc (Polycomb): (embryonic stage, immunohistochemistry) PMID:8095152
- Pdf (Pigment-dispersing factor): (adult stage, immunohistochemistry) PMID:18972134
- pHCl-1 (pH-sensitive chloride channel 1): (adult stage, northern) PMID:12390512
- pHCl-2 (pH-sensitive chloride channel 2): (adult stage, northern) PMID:12390512
- Pka-C1 (Protein kinase, cAMP-dependent, catalytic subunit 1): (adult stage, RNA in situ) PMID:8352940
- Plc21C (Phospholipase C at 21C): (adult stage, RNA in situ) PMID:2061323
- ple (pale): (adult stage, immunohistochemistry) PMID:9425141
- PlexA (Plexin A): (adult stage, immunohistochemistry) PMID:21489263
- Poxn (Pox neuro): (adult stage, in situ reporter) PMID:22682252
- ppk (pickpocket): (adult stage, in situ reporter) PMID:19249273; (adult stage, in situ reporter) PMID:22658598; 1 more
- ppk23 (pickpocket 23): (adult stage, in situ reporter) PMID:22915128; (adult stage, in situ reporter) PMID:22438833; 1 more
- ppk25 (pickpocket 25): (adult stage, in situ reporter) PMID:22915128
- ppk29 (pickpocket 29): (adult stage, in situ reporter) PMID:22915128
- prt (portabella): (adult stage, immunohistochemistry) PMID:22017990
- ptc (patched): (adult stage, in situ reporter) PMID:14623230; (adult stage, in situ reporter) PMID:22554671
- Rap1 (Rap1 GTPase): (adult stage, RNA in situ) PMID:3097510; (adult stage, transcript expression) PMID:3097510
- Ras64B (Ras oncogene at 64B): (adult stage, RNA in situ) PMID:3097510; (adult stage, transcript expression) PMID:3097510
- Ras85D (Ras oncogene at 85D): (adult stage, RNA in situ) PMID:3097510; (adult stage, transcript expression) PMID:3097510
- Rbp9 (RNA-binding protein 9): (adult stage, western) PMID:7680064
- Rdl (Resistant to dieldrin): (adult stage, northern) PMID:12390512
- rut (rutabaga): (adult stage, in situ reporter) PMID:1382471
- sbr (small bristles): (adult stage, northern) PMID:20214956
- SecCl (Secretory chloride channel): (adult stage, northern) PMID:12390512
- sei (seizure): (adult stage, in situ reporter) PMID:31393878
- Sema1a (Semaphorin 1a): (adult stage, in situ reporter) PMID:24991960
- shi (shibire): (adult stage, RNA in situ) PMID:1478960
- Sik2 (Salt-inducible kinase 2): (adult stage, in situ reporter) PMID:25702579
- sli (slit): (pharate adult stage P11, immunohistochemistry) PMID:11943815; (pharate adult stage P10, immunohistochemistry) PMID:11943815; 13 more
- Snap25 (Synaptosomal-associated protein 25kDa): (adult stage, RNA in situ) PMID:8226991
- SNF4Agamma (SNF4/AMP-activated protein kinase gamma subunit): (adult stage, in situ reporter) PMID:20832315
- SPR (Sex peptide receptor): (adult stage, immunohistochemistry) PMID:22658598
- stj (straightjacket): (adult stage, in situ reporter) PMID:18391075
- stum (stumble): (adult stage, in situ reporter) PMID:24626929
- Syt1 (Synaptotagmin 1): (adult stage, RNA in situ) PMID:8229205
- Tab2 (TAK1-associated binding protein 2): (adult stage, in situ reporter) PMID:8953046
- tank (tank): (adult stage, in situ reporter) PMID:23658154
- tara (taranis): (adult stage, in situ reporter) PMID:24991960
- Tbh (Tyramine beta hydroxylase): (adult stage, immunohistochemistry) PMID:23284851
- TBPH (TAR DNA-binding protein-43 homolog): (adult stage, immunohistochemistry) PMID:19379745
- Tdc2 (Tyrosine decarboxylase 2): (adult stage, immunohistochemistry) PMID:24631243; (adult stage, in situ reporter) PMID:23284851; 2 more
- tj (traffic jam): (adult stage, in situ reporter) PMID:30248087
- Tk (Tachykinin): (adult stage, immunohistochemistry) PMID:10801863; (adult stage, in situ reporter) PMID:24439378; 1 more
- TkR86C (Tachykinin-like receptor at 86C): (adult stage, immunohistochemistry) PMID:19022310
- Tm1 (Tropomyosin 1): (adult stage, in situ reporter) PMID:20832315
- Tmc (Transmembrane channel-like): (adult stage, in situ reporter) PMID:27478019
- TrpA1 (Transient receptor potential cation channel A1): (adult stage, in situ reporter) PMID:21510718
- tsh (teashirt): (adult stage, in situ reporter) PMID:32097408
- TyrR (Tyramine receptor): (adult stage, in situ reporter) PMID:27498566; (adult stage, in situ reporter) PMID:25743690
- TyrRII (Tyramine receptor II): (adult stage, in situ reporter) PMID:25743690
- VGAT (Vesicular GABA Transporter): (adult stage, immunohistochemistry) PMID:20435823
- VGlut (Vesicular glutamate transporter): (adult stage, in situ reporter) PMID:20832315; (adult stage, in situ reporter) PMID:29502953

Further genes annotated to more specific terms (9):
- Ugt36A1 (UDP-glycosyltransferase family 36 member A1)
- Octbeta1R (Octopamine beta1 receptor)
- Orcokinin (orcokinin)
- CrzR (Corazonin receptor)
- Crz (Corazonin)
- Gr8a (Gustatory receptor 8a)
- dimm (dimmed)
- Vmat (Vesicular monoamine transporter)
- Mip (Myoinhibiting peptide precursor)
